Organism: Macaca mulatta
Source: Gene Ontology annotations
Aspect: biological process
Evidence codes: IEA electronic annotation

Genes annotated directly (1):
- PLPP6 (phospholipid phosphatase 6): involved in, IEA

GO term: farnesyl diphosphate catabolic process
The chemical reactions and pathways resulting in the breakdown of farnesyl diphosphate.
Identifier: GO:0045339
Synonyms: farnesyl diphosphate breakdown; farnesyl diphosphate catabolism; farnesyl diphosphate degradation
Parent terms: is a phospholipid catabolic process; is a terpenoid catabolic process; is a farnesyl diphosphate metabolic process
